Gene list: Mouth Abnormalities
Species: Homo sapiens
Database: Enrichr library DisGeNET
Set type: genes associated with a disease
Resource: https://www.disgenet.org

Genes (17):
- GDNF (glial cell derived neurotrophic factor)
- AR (androgen receptor)
- TCN2 (transcobalamin 2)
- RET (ret proto-oncogene)
- SLURP1 (secreted LY6/PLAUR domain containing 1)
- ELANE (elastase, neutrophil expressed)
- TEK (TEK receptor tyrosine kinase)
- PHOX2B (paired like homeobox 2B)
- RHBDF2 (rhomboid 5 homolog 2)
- EDN3 (endothelin 3)
- UROS (uroporphyrinogen III synthase)
- STK11 (serine/threonine kinase 11)
- ASCL1 (achaete-scute family bHLH transcription factor 1)
- BDNF (brain derived neurotrophic factor)
- PCSK5 (proprotein convertase subtilisin/kexin type 5)
- ABCC6 (ATP binding cassette subfamily C member 6)
- EFHC1 (EF-hand domain containing 1)
